Gene list: YY2
Species: Homo sapiens
Database: Harmonizome dataset Pathway Commons Protein-Protein Interactions
Description: YY2 transcription factor. The protein encoded by this gene is a transcription factor that includes several Kruppel-like zinc fingers in its C-terminal region. It possesses both activation and repression domains, and it can therefore have both positive and negative effects on the transcription of target genes. This gene has an intronless coding region, and it appears to have arisen by retrotransposition of the related YY1 transcription factor gene, which is located on chromosome 14. [provided by RefSeq, May 2010] (NCBI Entrez Gene Database, 404281)
Link: http://www.ncbi.nlm.nih.gov/gene/404281
Set type: interacting protein
Association: protein-protein associations from low-throughput or high-throughput protein-protein interaction data
Measurement: association by data aggregation

Genes (3):
- RING1 (ring finger protein 1)
- RNF2 (ring finger protein 2)
- SUMO2 (small ubiquitin like modifier 2)
